Gene set: positive regulation of oviposition (GO:1901046)
Species: Caenorhabditis elegans
Database: WormEnrichr library Coexpression Predicted GO Biological Process 2018
Set type: genes predicted for the term from their co-expression with genes already linked to it

Genes (200):
abts-3, acr-5, acy-2, aex-3, amt-3, apa-2, B0198.3, bug-1, cab-1, cal-4, cam-1, camt-1, cbp-1, ccb-1, cdka-1, ceh-17, ceh-24, cfi-1, cha-1, che-12, che-3, cho-1, ckk-1, ckr-2, cls-3,
cmk-1, cnt-2, coh-1, cpna-5, daf-1, daf-19, daf-3, daf-37, daf-4, daf-5, dgk-1, dkf-2, dop-1, dop-2, dop-3, dop-5, dop-6, dyn-1, eat-4, efn-4, egl-10, egl-2, egl-21, egl-27, egl-30,
egl-47, egl-8, elks-1, F10E7.9, F21D12.3, F54C9.7, flp-1, flp-9, frm-3, gar-1, gar-2, gbb-1, gbb-2, glc-3, glr-1, glr-3, glr-5, gpa-3, gpa-7, gpb-1, gpcp-1, grk-2, hda-4, hif-1, ida-1,
jac-1, jnk-1, K11H12.9, kpc-1, lad-2, ldb-1, let-526, lgc-31, lgc-39, lgc-46, lgc-56, lgc-57, lgc-58, lim-4, lin-14, lin-59, lrk-1, lrp-2, M03C11.1, madd-2, madd-4, magi-1, mapk-15, marc-5, mgl-3,
mnk-1, nca-2, ncx-4, nhr-6, nlp-14, npr-16, npr-18, npr-27, npr-3, nsf-1, odr-10, olrn-1, osm-1, pac-1, pag-3, pde-1, pde-3, pde-4, pdfr-1, pkc-1, plc-1, plx-1, plx-2, ptl-1, ptp-3,
qui-1, rab-3, rbc-1, rbf-1, rga-6, rgs-1, rimb-1, rpm-1, sad-1, sax-3, sbt-1, scd-2, sea-2, ser-3, set-16, slo-1, sma-9, snn-1, snt-3, snt-4, sol-1, spc-1, sta-1, sulp-1, sup-37,
syd-1, syg-1, syg-2, tag-180, tbc-16, tbc-18, tbc-8, ten-1, tol-1, tom-1, tpa-1, trk-1, trp-2, tub-2, twk-17, twk-39, tyra-3, ubc-17, ubc-21, unc-10, unc-103, unc-104, unc-119, unc-13, unc-14,
unc-16, unc-18, unc-2, unc-25, unc-26, unc-31, unc-32, unc-33, unc-41, unc-44, unc-51, unc-53, unc-7, unc-70, unc-73, unc-77, unc-79, unc-80, unc-9, vab-1, vps-50, zag-1, zfh-2, zfp-1, zoo-1
